Red blood cell (erythrocyte), Lung
Homo sapiens, CellMarker 2.0

Cell Ontology: CL:0000232
Papers: COVID-19 immune features revealed by a large-scale single-cell transcriptome atlas. Cell 2021 (PMID 33657410) | SARS-CoV-2 infection triggers profibrotic macrophage responses and lung fibrosis. Cell 2021 (PMID 34914922)
Tissue: Lung
Condition: normal

Marker genes (5):
- HBA2 (hemoglobin subunit alpha 2): experiment (PMID 34914922)
- HBA1 (hemoglobin subunit alpha 1): experiment (PMID 34914922)
- HBB (hemoglobin subunit beta): experiment (PMID 33657410, 34914922)
- HBD (hemoglobin subunit delta): experiment (PMID 33657410)
- SCN2A (sodium voltage-gated channel alpha subunit 2): reported as HBA; experiment (PMID 33657410)
